GO term: lithocholic acid binding
Species: Homo sapiens
Database: Gene Ontology annotations
Description: Binding to lithocholic acid.
Identifier: GO:1902121
Synonyms: LCA binding
Parent terms: is a steroid binding; is a bile acid binding
Aspect: molecular function
Evidence codes: IDA direct assay; IEA electronic annotation; ISS sequence or structural similarity

Genes annotated directly (2):
- VDR (vitamin D receptor): enables, IDA PMID:12016314
- TULP3 (TUB like protein 3): enables, ISS; IEA
